hsa-miR-129-5p
Homo sapiens, Harmonizome dataset TargetScan Predicted Nonconserved microRNA Targets

Link: http://www.targetscan.org/cgi-bin/targetscan/vert_70/targetscan.cgi?mirg=hsa-miR-129-5p
Set type: microRNA
Association: target gene-microRNA associations predicted using nonconserved miRNA seed sequences
Measurement: association by computational motif search

Genes (968):
ARHGAP25, IL17RB, RGS17, CNTN4, TAB1, PAK3, CCDC43, OTUD6B, IFT80, ANKRD55, C1RL, ARL17A, REP15, UQCRHL, CARINH, CBLB, FBXL4, KLHL24, DENND10, SESTD1, SMIM9, IVD, MATN2, CHMP2B, H2AZ2,
IL27RA, TASOR2, USP6NL, GTF2H1, GDE1, PREPL, SUPT3H, FMR1, FST, MRPL44, PLSCR2, SPIN2B, SPIN2A, FTHL17, CLNK, SLC2A8, KLF17, NFKB1, UNC13D, PDZRN4, IKBKB, MMP19, GPR37, DDX59, SCARA5,
CD1B, ESD, PLEKHH3, TIAM2, NEDD1, CFAP68, RNF217, CHRNA3, MEPE, CRTAM, CAMK4, NPFFR2, S1PR3, VPS26A, SYNPO2, C11orf97, NFE2L2, ZNF572, BACH2, APBB2, ZNF780B, KIAA1586, DYNLT3, ZBTB8A, KLHL31,
CCR6, SERPINB13, SERINC3, STRIP1, ERI2, NPHS2, GPR161, SEC23A, FRMD3, LCN10, CRB1, RPS6KA5, TRIM14, SLC13A1, MARCHF1, RNPEP, APCDD1, AGPAT1, FRMD4B, WWOX, DISC1, SDAD1, AHNAK2, ADCY2, ICAM4,
CDC42EP3, FGF12, HS1BP3, TTK, ANKS1B, ALOX12B, TMEM220, IGSF9B, KCTD8, TECRL, LINGO2, PARD6G, LRIG3, PTPRZ1, FSD1L, G3BP1, S100A2, WIPF2, FOXP2, TERF2, KCNK1, STAG3L4, PAQR8, TMEM51, CHML,
AAGAB, WNT8A, PKP2, ENPEP, SDHAF3, EYS, TET1, SESN3, TYW1B, MED29, WNT5A, SLC25A23, GABRG1, MS4A4A, POFUT1, AADAT, CZIB, SNRNP27, CBLIF, PLA2R1, PERP, PDCD6, CSPG5, CPM, AS3MT,
TMEM123, RNF32, SPAG1, NXT2, CASP6, VXN, SLCO6A1, LHFPL1, TLL1, GRIP1, TES, XCL1, TNFSF11, LPAR4, MROH1, RNASEH2B, DENND1B, PLPP6, HLA-DQA1, NFATC3, LDB3, TYW1, LHX2, AMPH, ARPC5,
OOSP2, ARID4A, PPHLN1, CDH23, DPH3, KRTAP3-3, FAM111B, CRLF3, FCHSD2, PTGR1, GOLGA6L9, DRC11, PLA2G12A, BCCIP, HDGFL3, INTS13, ACYP2, PHAX, MGLL, SLC17A6, PGBD3, CTH, SLC25A36, AGA, ANO7,
ZNF474, DDX21, RASSF5, CMTM3, MED12L, DNAJA2, TRIM49, EBF1, SEMA3D, COG5, ARHGAP24, PTN, GOLT1B, SAMSN1, CGGBP1, RARRES1, GRM1, RBL2, KCNJ15, ATP23, PLEKHA2, CDCP2, PTPN12, LRIG1, PPP1R3B,
MARVELD3, TIMP2, SP100, DPY19L1, TSPAN13, CREM, CDKL4, SPPL2A, SLC2A10, TRIM49C, EXOSC3, DHX38, INTS6L, SKP1, TXNDC15, FAF2, POF1B, FPGT, DCDC1, MLXIPL, EPM2AIP1, KIAA0232, KRTAP17-1, TAL1, RAD51B,
ZNF441, DNAJC6, ABCB1, SLC7A10, ZEB2, GABRA3, DSTYK, MAP2, NKX3-1, DKC1, MAL2, SULT2A1, SYNM, PCDH7, PTGER3, MRPL57, PCDHA9, HGSNAT, CCDC86, NMUR1, NUP43, AK2, FBXO45, BMP2K, RALGDS,
BSPRY, TCEAL1, ABHD3, SSB, C8orf44-SGK3, ALKAL2, LIFR, TMTC4, CCSER2, ZFP36L2, KRR1, EVI2A, ZC2HC1A, ZFYVE16, ELF1, PTPN13, GOLGA5, CTC1, SERP1, SPIN4, SPIN3, WDR64, TET2, SORBS2, CCDC90B,
MTARC1, CLEC2B, CEP170, EMP1, KRT28, SPOPL, PF4V1, SGK3, PDE1A, RRAGD, PKIB, LBR, PLK4, OPN5, GMFG, TMEM14A, ITPR1, COA7, PKHD1L1, EDA2R, PWWP3B, CYP27C1, MRPL35, CNOT7, GPR82,
VEZF1, TOMM20, LTA, MAP7, MNDA, ZNF625, PYM1, CBLN1, KCNAB1, CABS1, DTD2, MTRF1L, TBC1D8B, SLF2, ZNF407, ERP44, BBS12, DTD1, GPX8, IFT54, HLCS, GBP7, CSNK1E, GOSR1, CADM3,
KCNIP3, STK3, GLRA3, SEMA3A, ATP8B4, MFAP3L, KCNB1, MAP6D1, SLC15A5, GDA, RASSF8, CNTNAP3B, SLC39A14, CAPN13, VSIG10, ATG10, ELOC, ALS2, ELAVL1, PCDH11X, NEFL, ADPRH, ENTHD1, CENPS, SLC1A2,
POLR1D, ATP5MG, KBTBD13, GK, ACTR8, LOC200726, GRPR, ADGRF5, TMPO, UQCR10, COL5A1, SMR3B, MMUT, FCRL2, ABCB5, OXNAD1, SALL4, DNAJC11, MME, CHRM2, DCPH1, GANC, PUS3, POU3F1, MGAT5B,
SNTN, FCHO2, PTPN4, AMMECR1, YAF2, UNC5D, DFFA, GLB1L3, OSTM1, TASL, ANKRD54, FNDC9, PPP1R3D, CADM2, RPS6KB1, PRKCE, ZNF83, ATF5, ZXDA, PCDH11Y, AP3B1, PPP2CB, MYO9A, STXBP5, GSN,
CTTNBP2, SNCA, GJB7, SOX3, SPRYD4, NUP58, ROR1, SOSTDC1, DNAJC15, CBX1, ZNF609, RUFY3, GPRASP3, IFI44L, ATP2B3, PRR11, COMT, MRPL42, ITGAE, RNF128, ABCC5, BCL10, PAK2, ZNF350, HBS1L,
CDIN1, MS4A12, TAF5L, RET, FILIP1, NUS1, ISOC1, TTF1, LOXHD1, SMIM10, CD46, UQCRQ, CAMK2N1, NNT, ETF1, HEXIM1, ABCD2, YIPF6, PRPF38B, AMOT, TMEM230, LYPD5, FLT1, THUMPD2, F13A1,
STOX2, OR7D2, ZBTB8B, UBE2V2, EEF2KMT, MINDY2, NDP, UBE2A, MRPS2, TENT5A, TRAT1, LEPROT, FANCI, ARB2A, ADD1, CNN3, RDH11, RBM47, ADAM9, AFAP1L2, PABPC5, TCAF1, CFAP20, TPM3, COX15,
F2RL1, NRBF2, PKHD1, MYCT1, SPIRE1, SNURF, SERINC5, DLK1, PSMD12, BCHE, CTR9, MITF, MEFV, COX18, MSTN, PCLO, FSTL4, FSTL5, ANKRD46, IBTK, IPO11, NFX1, HOPX, FAM13B, KCTD1,
HOXC4, TAB3, SMCO1, LCMT2, BTBD10, GPATCH2, RPL36A, LRRFIP1, RMDN1, FOXD3, ZC3H15, RETREG1, PCSK2, STOML3, IL3, CCDC169, PRRG3, CAMSAP2, NRCAM, FAM124A, NALF1, CUL3, ARL13A, NUP153, DPP9,
WDR35, PRPF4, EPM2A, C9orf40, AGAP6, KCNG1, TMEM9B, TRIP13, ENOSF1, TTN, FAM43B, PCNX4, GAPVD1, NDUFA10, LRRC37A2, FGA, CLYBL, AGAP5, AGAP4, KRT26, SOX4, SLU7, MYT1, ZNF660, TLR8,
SPOCK3, SEPTIN6, NSD3, LRRC8A, COG6, TRIM33, ELF2, RNF13, TMEM212, DEPDC4, SOS2, ZNF516, USP10, ADARB1, SLC4A1AP, P2RY2, DSE, YBX3, ZNF510, C17orf100, PCDH19, CTSS, NPAT, B3GALT1, ADD3,
ZNF559, NDUFV3, SIPA1L3, TMOD3, FBXW7, NMNAT2, MRO, C3orf38, SOWAHC, AGAP7P, DTNA, RIOK2, PDZD11, IRF2BPL, PCDHAC1, ZIC2, MAMDC2, TP53BP2, ZNF268, LRRC37A, NPY2R, LRIG2, BTBD7, GSAP, KLHL7,
MMP28, HTRA4, PIGK, ZNF483, PLCB4, PELI1, TASOR, SLC16A10, RAPGEF4, JKAMP, CCDC59, ZNF329, NMD3, ADHFE1, PHF12, STEAP2, ANGPT2, ARSK, PBX3, IKZF2, CHERP, SDC2, RORB, SLC6A2, SH3GLB1,
TIAL1, RRM2B, TM9SF3, COMMD6, ROCK1, EPGN, IL1RAP, PLAAT5, TP63, LYPLA1, NOL4, EOGT, SLC16A7, ARGFX, TNS3, EFCAB5, DNAJB6, DCTN4, TRIM4, LOC100130705, ZNF655, NADK2, GATA2, NSUN5, CD86,
ABCG5, AGAP9, PITX1, GABRA6, AKIRIN1, CCR1, SHFL, DNAAF19, FAR1, RBM15B, ZBTB33, CDH19, ZNF81, PTGDR, BTBD6, ANKRD49, CEP85L, ANGPTL1, NWD1, NCKAP5, NTRK2, TBL1X, GTF2A2, RAD17, PIK3R1,
DKK2, PHF14, ZNF112, PTPRQ, VASH2, C9orf78, SAMD9, ZNF33A, TCF19, AZI2, DRC4, BPTF, GBP4, NAAA, CCDC15, CHST15, DALRD3, SIM2, CCDC170, EP300, NUP98, SHOX2, RFX7, IGFBP5, JAKMIP3,
ITSN1, BCL6, IBSP, CNOT1, NID2, MEIS2, MSL2, CSTPP1, SH3BP5, SPAST, KLHL8, MEF2A, LRRC37A3, PLPP3, GINS3, SYNC, LAMA4, CNOT11, TMEM185B, LAIR1, ASAP1, VIPAS39, TYMS, APOBEC3F, NBPF11,
SPRR2A, TMPRSS11B, MIMS2, GGNBP2, DSC1, C6orf120, ACSL3, SRSF8, SPOCK1, ZNF208, LOC100130357, SUCNR1, SLC43A1, DYM, CCP110, ADAMTS3, ANAPC7, ZNF195, RAI14, TFEC, ACER3, TRIM9, PRKCB, ZNF74, NBPF15,
MAGI1, SPRTN, SAPCD1, RPAP2, SETDB2, DONSON, PLA2G3, SIM1, PDCL, VPS13B, NDFIP1, CXCL5, HLTF, FHL1, MXI1, HNRNPA1L2, KCNJ3, LRRC58, KLF3, MATR3, SH3BGRL, CTTNBP2NL, DCAF4L1, DCAF4L2, RBPJ,
VEZT, KREMEN2, TRIM55, ADAMTSL3, SPIRE2, TRAPPC13, ARL6IP5, NPEPPS, PAIP1, GPD2, FAM161B, C5AR1, MIS12, ZNF260, MYLIP, F2R, ZNF470, ERMN, WDHD1, TTBK2, FAM120AOS, KIAA0930, CHST5, DICER1, SRSF3,
LRP2, STIM2, CDYL, THUMPD1, PCDH15, GIGYF1, DUS4L, COL19A1, MIER1, NKAIN2, ATP7A, IL13RA1, FOXP1, HIPK1, KRT78, SEPHS2, MGP, CISD1, NALCN, F3, ODF2L, MTMR7, TM2D2, PKD2, APPBP2,
CLVS1, RSRC2, SBF2, CEACAM7, PIEZO2, EYA4, YIPF5, CBFA2T2, SLC25A27, CPEB3, PLCL1, GAS2, REEP1, GRM8, GHR, RBM25, MTX3, MYO1D, MACO1, TAGAP, C22orf39, TULP4, DTHD1, UBE4B, KIAA0040,
KIF3B, ENPP4, BEST3, CFAP184, SNX1, ZC3H11A, DAPP1, PRR18, RO60, KRT20, NUDT2, ZNF19, NLGN4X, MARCHF5, C5orf24, LMO7, ST6GAL2, MFAP4, ZBTB4, ECT2, HAUS5, KIF3A, CNTNAP2, POLR2E, TMEM132C,
FXN, CALHM1, CCDC68, SYT1, NAP1L1, NHERF4, CPLX3, PKP1, RTF1, HSD17B6, SEMA3C, TMX3, EPS8L3, JAG1, EMP2, ETV6, LRP1B, LPAR1, ADAMTS18, SLC18A2, IFT22, SHOC2, VGLL4, APOOL, ETS2,
NCS1, EHD4, VCAN, CNIH1, QSOX2, DNMT3A, AHDC1, SHISA7, LYRM1, LSM14B, GPR83, CPSF6, TDRKH, SNAP23, LMBR1, TBC1D9, UBE2J2, BAAT, RTL4, C2orf15, KIAA1210, CCND2, CYSLTR1, SLC30A6, SYT13,
LSM8, ANO5, B3GNT1, RALGPS1, SOD2, IGF1, SORBS1, XPNPEP3, EGR3, TFAP2C, TNC, UVRAG, SARS2, CYLC2, TNFSF8, NRXN1, TAOK3, KYAT3
